Organism: Homo sapiens
Source: Harmonizome dataset CCLE Cell Line Gene Expression Profiles
Set type: cell line
Association: gene-cell line associations by differential expression of gene across cell lines
Measurement: gene expression by microarray

High expression (844):
SLC6A12, PCDHAC1, TAAR8, CEACAM3, SLC30A2, PER3P1, SPSB2, NR2C1, UPP2, IGSF22, HOXD1, SCN7A, CAPN14, FAM20A, NAPSA, COL4A3, CP, ENTPD5, PDE6A, SLC49A3, WSB1, RIMKLB, EFCAB13, UBN2, SLC25A16,
EFHC1, PKNOX1, ZNF75D, CHRD, CYP2C19, TRAJ28, OR5K1, NANOS3, SLC39A10, CFAP65, FLJ20712, RGL3, LOC100506351, PGPEP1, NFKBIZ, ZNF518A, SLC26A2, INO80D, TMEM101, KRTAP13-1, CPNE8, SESTD1, MPHOSPH8, ASIP, CREBRF,
FILIP1, NAALADL2, DPP4, GRAMD1C, LOC284933, DEPDC1B, LGI2, FCHO2, WNT8B, COQ8B, PTPN5, PERM1, TG, COL25A1, ANKRD33, HRG, STUM, COL4A4, POU5F1P3, KRTAP8-1, CC2D2B, NDUFB4, LOC400655, ZNF354A, MGAT3,
ADGRF2P, AQP6, PTAR1, ATP2C1, ZHX3, PTER, TRBV10-2, OR2K2, ARL10, DCDC2B, PRPF40A, BIRC6, GTF3C3, HYMAI, CRYM, MALAT1, LINC02961, GML, TAS2R7, OR6A2, OR8B8, SUPT7L, NPHP3, HECW1-IT1, LINC00293,
PRDM7, HLA-DMB, C2CD4A, RPS27A, KRT83, TIPARP-AS1, LINC00308, PYY, MOGAT1, RTEL1, SLC25A34, BICD1, IPMK, FOLR3, DNAJB13, TRPC6, NOSTRIN, DNAH3, IFNA5, TBKBP1, TRAV8-3, EXOC3L2, CELA3A, RAPGEF6, CAPN12,
ADAM5, SUFU, PLCXD2, GTF2IRD1, AP2A2, PAQR7, TBC1D8, GIPR, EDA, SOCS4, LY6S-AS1, TBX6, TINAG, HTR6, LPIN3, TXNDC12, TRPV1, HHLA1, CCDC148, OR1D2, ARMC3, CYP2C18, PITX3, KRT25, PRODH,
DCST1, PLK5, SHROOM4, ATXN2, RAB15, RRP9, SCAF11, GPR52, AHSA2P, LOC100287576, KCNG3, DEFB1, IL34, CYP2C9, EXD1, TPD52L3, INGX, SNORA25, LOC285627, PPP1R3B, TAS2R10, LYPD4, ZNF780B, KRTAP4-6, SCN2A,
SNPH, ASAP2, PROP1, VPS13C, ZC3HAV1, SLC7A2, RXFP1, CFAP95, TAS2R4, RTP1, ARID4A, STAG3L4, BCAR4, UCP1, GDA, SYT14, NBEAL1, PNISR, PTAFR, OGDHL, PCDHAC2, CNOT11, CYP8B1, FNBP4, OR1I1,
WDR27, FAM107B, SMYD1, FLRT3, CLCNKB, SAXO4, C20orf202, SLC22A31, EPS8L1, CYP3A4, D21S2088E, CRYGB, CCNL2, RAX2, PP12719, PKP4, SLC14A2, TSGA10, PTK6, CATSPERE, BBOF1, ELOVL3, TAS2R1, PTGDS, LOC100506122,
SCEL, AIPL1, LOC100505650, NEMF, TMEM41B, SNTB2, SSC4D, GCC2, NPFFR1, OOSP2, MSANTD1, LOC388692, ZIM3, CYP24A1, GPX5, SLC4A7, CAGE1, GTF2E1, MIA2, PEX13, VENTXP1, PRKACG, NKTR, KIAA0513, CNIH4,
ICAM2, MROH2B, MNMIP1, IQCF1, MAS1L, DNAH7, MADCAM1, C15orf32, LOC100506526, NT5C2, TNFRSF10C, FBXW7, BPIFB6, MCU, SLC3A1, CFAP73, CDKL2, SLC4A1, PDZD7, TRAV8-1, TM6SF2, SS18L1, CERT1, FMO2, MOBP,
PCGEM1, PLEKHG2, TRAPPC12, PFDN4, FANCD2OS, SRL, RAD54B, SLC60A1, OR10H2, ZFC3H1, RPL13AP17, OR12D3, WASHC4, OR1C1, SCARNA2, KCNC4, KRT24, SMOC2, MS4A5, ZNF449, ARHGEF25, FAM13A-AS1, CCNYL2, FSCN2, HLF,
ATP13A5, ADAM30, ZDHHC7, GGTLC1, HES5, LOC1720, OR10H3, SPP1, MECOM, CEP44, TPCN1, DNAJC9-AS1, LMAN1L, P2RY6, CLDN16, TAS2R38, DIP2B, DRAM1, APOL2, PURG, RTCB, PTH1R, PARP14, NPFF, NLRP2,
DEFB125, KIF12, SLC38A2, MTF1, ZNF148, PRKAB1, RNF207, OR10H1, NFAT5, MAP3K12, CXCR6, ZNF683, TNNI3, IL37, BAIAP3, SLC6A6, PRR29, KRTAP9-4, PCDHGC5, ZNF264, SLC16A5, SEMA6C, SLCO4A1, LAMC1, FLJ39080,
CYS1, ZNF417, ZBTB11, CPM, DIRC1, FOLR1, ZNF224, MYH1, HAGLR, SPRR2G, PAX5, DEFB118, HECW1, MAB21L3, CRX, TARDBP, HIP1R, C10orf71, CLINT1, CGNL1, LOC284578, C3orf62, SPMIP8, OBSCN, GABRA6,
SLC28A1, FGF23, GRIPAP1, SULT1C2, ADCY9, MST1, FAAH2, PKN2, GSTM3, RBAK, NUFIP2, SLC35F5, FAM135A, ZNF502, PPM1B, MST1L, EBLN2, TRIM42, PLEKHA1, KNDC1, COX19, CEP126, MMRN2, LRG1, MT1M,
TNR, DPPA2, CDHR1, NPR1, CLEC4F, PNLIP, CCNT2, TTLL13, ZP2, MFAP5, LINC00593, HSPA12A, BBC3, LIPF, KLHL31, AVP, FBXO44, CFAP47, GRAMD2B, ADCY5, ZFYVE9, GABARAPL3, PIK3CD-AS1, PCF11, STAT2,
ALCAM, PRR32, MACF1, CNGA4, FMNL2, MST1R, ODAD1, PGAM2, TMEM212, APLNR, CLEC4D, FAM193B, BOLL, RAPGEF3, SLC25A29, TAAR3P, ZRANB2, GGNBP2, SLC6A1, RBM25, NID2, NOXA1, DDX52, ZNF621, SEMA4A,
TCIM, STAG3, SLC4A1AP, CLPS, NOS1, KCNA10, LGSN, LEFTY1, BAZ2A, CNNM4, CACNA1E, AGRN, MMP27, OR5P3, INPP4A, EMILIN3, KRTAP4-5, TAAR9, LY75, PRPF39, RHO, EDDM3A, CCDC14, TRAV21, SAMD8,
UXS1, CLCF1, MIER3, CPD, RAB3IL1, TAS2R14, GPRC5C, KCNJ14, LOC100506497, DHX58, CLEC4C, LINC00486, SLC25A30, SLC35F6, CLBA1, ZFTA, ZNF320, FLJ21369, BPIFC, SECISBP2L, STMN3, LOC728084, LOC100132356, FNDC4, ALLC,
TAAR2, SACK1E, RANBP2, KLHL3, MTA3, PHACTR2, PRAMEF11, OR7A10, BAZ2B, DAPK1-IT1, SPATA31H1, OTUD3, CLIP4, MMP7, CD207, LYG1, KIF13B, LOC100507461, KRT27, APOM, FLVCR1, GET4, LOC100507384, ARFGEF2, CENATAC,
SEC14L4, KNG1, FBXO8, ADAM20, TRAV12-2, MGAT5B, CAPRIN2, PLEKHA5, SECTM1, HOXD4, PABPC1L, PIWIL4, SSH2, SLC6A5, LOC284865, LOC100505811, EFNA5, ELOVL7, SOCS3, DPYS, SLC38A1, PROK2, CSNK1G2-AS1, KRT77, TACR2,
KLB, COMP, PRRG1, RESF1, C11orf16, FCHSD1, NMNAT2, TTC23, SNCG, IRGQ, FLJ45513, SYNE2, MUC16, LINC01553, BSND, APLP2, MON2, IGLV1-40, PADI1, GUCY2F, PNLIPRP1, GSG1L, MTSS2, ALOX15, BMP8A,
PGS1, ZBTB7C-AS2, SULT4A1, IGSF1, ALK, SLC19A3, HOOK1, SLC15A1, RXFP2, SNORC, SLC25A36, CNNM3, KCNQ2, MSLN, RBMY2FP, PPEF2, NECTIN3-AS1, CD2AP, ZNF638, CALML6, CACNG6, LILRB3, VN1R2, LOC145474, HMGB3P1,
RASL10A, PLA2G10, MOB1B, FCN1, SNORA61, HAO1, GDAP2, SFTPB, GPR173, DEFB132, ZNF605, DISP1, TRIL, SPON1, CFAP54, COBLL1, PWRN1, LOC100506858, CILP, GLIPR1L1, LDAF1, PDE1B, MOS, TKTL2, ASRGL1,
DDX4, ZDBF2, PCGF3, MEPE, PAGE5, HNRNPA3P1, CELA2B, FNDC11, GCNT4, C5AR1, NR5A1, NABP1, SLC10A2, GLYAT, PUM1, EBI3, FSTL4, MGC15705, PSORS1C3, CRHR1, FBXL2, ADSS2, MARCHF7, OR3A3, CA7,
SHE, G2E3, PLBD1, KCNJ16, ARID4B, SPATA46, CD1B, TBX22, ZMYM2, WDR91, LOC200772, PAX8, ABCA4, PLXNB1, LINC01555, PCDH11X, VENTX, ADAM33, LRP6, C8B, VNN3P, EPX, CFAP276, TDRD10, ST6GALNAC1,
ADGRG4, DRC1, SLC17A2, FSHR, LMTK1, TAS2R16, SLCO1C1, DLGAP2, MC2R, ZBTB10, PTCD3, SPACA6, RMP64, RSRC2, PPTC7, ATP1B4, PRRG2, DYNC2LI1, FAM170B, STK31, PGBD5, CFAP57, CRYGD, THOC2, ZSCAN31,
NYX, SULT1C4, DDX6, RHD, RD3, TRIM17, CRB3, ZNF587, SLC22A1, CLEC14A, RNASE11, SLC34A2, ACMSD, DNAH17, LENEP, SPAM1, GNAT1, LOC647323, KLHL10, TSSK3, LOC100506489, ERVK13-1, LOC100422737, FAM209B, KNOP1,
CELA3B, HRH2, IFNE, NXNL1, RNF151, BAIAP2L2, GAST, TANC1, MIGA1, TSHB, PROK1, INHBC, OR8G1, CIMAP2, GRIP2, NKAIN4, ADAMTS8, HNF1B, LOC100652768, MAK, CDC42BPG, ABCG8, ITFG1, SYNDIG1L, HYDIN,
SIPA1L2, VCAN, C19orf18, KRTAP17-1, DGCR5, KCNJ2, FAM181A-AS1, SPPL3, PCDHA9, ARAP1, NEU4, OR12D2, SLC12A3, SLC35G2, CYP4X1, CYTH2, SLC17A4, MSS51, AQP1, SCGB3A1, MATN3, CNGB3, HERPUD2, NDRG4, PLXND1,
ZDHHC8BP, STAC2, AWAT1, APOBEC2, HAPLN2, CRMA, PARD6B, DNAJC16, EREG, UNC45B, CLEC4M, PJVK, ZMYND8, ALX3, FUT4, MRGPRX4, HELZ2, PRB3, GZMK, RALGAPB, WDR93, PRPS1L1, SLC26A11, SNTG1, RBM41,
ZNF780A, CFAP126, HECTD4, SIRT1, RRH, SLC13A4, ZNF292, SPATA6L, TRBV7-8, ZC3H7A, LMOD2, MCHR2, F9, ATF7IP2, TMEM260, CCNE1, DNAJB8-AS1, GREB1L, PDE9A, LOC286190, PAPLN, VN1R1, OR1J2, HAL, PPP1R12C,
ZBTB1, ENTREP1, CEACAM19, CARMIL1, OR5L2, FLJ16779, AQP5, SPRY1, TMEM207, NUTM1, SLC16A4, PTTG1IP, FCRL4, EIF4E3, HTR1B, KREMEN2, SORCS2, DLG4, CDC50A

Low expression (738):
IARS1, RRM1, TMEM203, RNF20, C9orf78, DDX19A, NANS, MIS12, TMX2, PRPSAP2, GLRX5, HSP90AB1, GTF3C4, UBL4A, PPP2R5D, TIPIN, TTLL5, NUDT2, NXF1, C6orf89, ZNF777, PSMD7, DAP, INO80C, EIF5A,
UBL7, ELAC2, WDR83OS, YIF1A, FH, LAGE3, ARPC5, UTP23, TBC1D7, MYH7, SF1, WDR83, ZBTB7A, PRCC, POLE3, MED10, AHSA1, LSM4, RANGAP1, ACTB, OAZ1, DAXX, MRM3, METTL13, SMIM19,
WRAP53, ASH2L, DEDD, SCO1, C1QBP, ALKBH1, RPA1, CPSF2, SSRP1, CINP, CDC5L, LARS1, PITPNA, DCTN3, DCAF13, HACL2, CENPN, FAM20B, PMVK, FBXL9P, TBC1D31, ISG20L2, HADH, UBE2V2, PSMC3,
MPV17, KCTD20, KLHL20, TPGS2, UQCC2, CKAP5, FAM174C, SLC25A11, SP2, CCDC86, IDH3A, SLC31A2, INTS12, DKC1, PDAP1, FIP1L1, CZIB, UFC1, HNRNPUL2, C8orf33, HECA, CMC2, ZNF668, YY1AP1, POLR2G,
HAUS1, PEA15, FARSA, TMEM258, PRPF4, TSEN15, COX8A, CHCHD3, SSBP1, MBD3, ADPRM, ARF1, MEN1, TSR1, SGTA, POLR3D, CLP1, EMC8, SSNA1, TPRN, CNPPD1, TMEM60, AP3D1, TMEM65, ZFPL1,
DNTTIP1, KBTBD4, CFAP20, SAE1, ZZEF1, ZNF282, TOMM34, FUT8, UBQLN1, RPUSD2, TMEM11, TBC1D10B, NXT1, MRPL54, RPP40, FAM120AOS, FKBPL, MPLKIP, CTU2, ANP32B, PIN1, STIP1, NUBP1, INO80, ADISSP,
MEPCE, GPATCH4, HEATR4, HNRNPAB, AURKB, ERI3, BYSL, FEN1, SART1, DHPS, PACRGL, NAE1, MRPL37, PUF60, CCDC85C, UTP14A, MRPS10, GOLGA7, PHF23, KARS1, TMEM14B, CCT3, CNPY3, USP10, MON1B,
PA2G4, EXOSC6, ENSA, XPO7, RANBP9, NUMA1, ABCF1, SRF, SRR, SLC35A4, PAICS, USP19, GSTZ1, CNOT9, IFT122, LAMTOR2, MRPL14, C15orf61, DYNLRB1, NUP205, RPL28, EXOSC4, CHMP4B, SNW1, LSM7,
TUBB, DDX59, GEMIN4, AKIRIN2, SF3B3, PYCR3, SRI, COPS8, WDR46, COPA, HNRNPF, LRRC41, NIPSNAP3A, ODF2, CENPL, SEC61B, APOO, ATP5F1D, PDK3, TLE5, COX4I1, CBLL1, PRPF19, ATP5MC1, PPIL1,
NOAZFP, COX10, RTN4IP1, BCKDHB, SEC13, ERG28, HNRNPD, INTS14, G6PD, LMNB2, ZNF768, ENOPH1, ENY2, CYC1, HPF1, THRA, KATNB1, UBE2G1, WHR1, TMEM70, RHBDD2, GINS2, IFI27L1, FOXRED2, SNRPB,
RNF166, HTATSF1, MCUR1, ELP5, DERL1, INTS5, RHOA, IFT52, RRS1, POGK, COPS5, SRRD, MFAP1, TXNL4A, ZC3H18, CDR2, C11orf24, SRM, PRMT3, PIGT, ATP5MF, PTTG1, THAP11, TMEM209, SKA1,
PNO1, SKIC8, EDC3, PSMG4, CMAS, RNF40, TSR2, POLR1E, TBPL1, MRPS14, ENDOG, ABHD2, BTN2A2, XPA, SMC2, TP53RK, GABARAP, GLRX2, PCYOX1L, POLR2K, CASP2, RBM22, USP22, TRIM65, RFXAP,
DPM2, NDUFS3, ISCA1, CSTF2, FMC1, CHML, EFCAB12, PSMG1, BCAS2, PRADC1, PPP1R11, PSMF1, UCHL5, BOLA3, DEXI, MBTPS1, DDB1, GTPBP6, RRP36, PYDC1, HMG20B, GEMIN5, PRPF8, TAF9B, ARHGDIA,
TMEM126A, AP1S1, RAD23B, NDUFC1, RNASEH2A, PEX19, CHCHD2, ORC5, GABBR1, C9orf40, U2AF2, PSMA4, SLC25A32, PFDN2, LANCL1, PSMD10, HMGN4, BPHL, MYBBP1A, APEX2, NELFB, C11ORF48, PFN1, NDUFAF1, MAP2K1,
TUBG1, BTF3P11, MAPKAP1, POLR2E, AAMP, PAPOLA, RNF26, METTL18, KLC1, HINT2, PABIR1, MCM7, PNRC2, OGDH, TPX2, AAR2, AZGP1, COA8, WDR41, GAR1, EXOSC2, FARS2, MED27, SHMT1, SNRPC,
WWP2, VPS4A, CD300C, KATNAL2, LRR1, PRPS1, MRPS18B, UBR7, ZNF213, HAUS2, SH3BGR, POP7, ZBTB3, DUSP12, UQCR11, MYOM2, SIGMAR1, FDPS, URM1, CIAPIN1, UBAP1, RNH1, S100Z, MRPL35, MAX,
TMEM179B, ACD, DTYMK, NHP2, UNG, TMEM218, ACBD6, POLR2J, UBE3C, TSG101, RPS6KA3, POFUT4, PDPR, MRPL9, NDUFA11, NDC80, RAD21, FUT2BP, SCFD2, NELFE, FBXO31, CENPB, CES2, DCLRE1B, UBE2J1,
EIF4A3, REPS1, RIPK1, SYNCRIP, RMI1, DARS2, KCTD5, RBM23, UAP1, KMT5A, LRRC57, NXT2, THOC7, USP38, FTO, MOB3A, NKAIN3, API5, TPRKB, POLR3GL, VPS18, RABEP1, TRMT112, MRPL50, RNF187,
TFDP1, CLPB, EXO1, DCTPP1, POLR1G, ADAT1, DHRS7B, ANP32E, TM2D2, CLPP, DAZAP1, ZWILCH, MMUT, IKZF5, RBFA, PPP2R5C, MAF1, KATNA1, VAMP4, UBALD1, SNRPD1, THOP1, WASHC3, CEP63, ACYP1,
TMEM109, CMSS1, RPAP3, SF3B2, ERLIN1, VCF2, RAD18, LCMT2, GRPEL1, MTRF1, TUBA1B, AARS1, DVL2, EID1, SRPK3, TIPARP, MRPL24, FBXO5, SETD3, SCRT1, XPO6, RBM18, PRDX6, ALDH9A1, CHTF8,
DHX33, RLIG1, TGFBR1, ETFA, BICRAL, DNAAF10, MPDU1, HILPDA, CFDP1, TBC1D4, ANGEL1, DENND1A, STX6, NCLN, STX8, TRUB2, RALBP1, MAT2A, FAM120A, RAB1B, TMEM115, LSM6, VKORC1, TSTD2, ARRB2,
EIF4G2, PDXP, PSMD13, RPUSD3, MTLN, PLRG1, NDUFAF4, MRPS11, CSTF2T, NOL6, RNF138, TIMM8A, ADD1, EBAG9, NOLC1, CACTIN, FEM1B, TPM4, BCL7B, PPIF, LANCL2, PRMT5, NAIF1, ELP1, RBBP8,
KPNA4, SCAMP3, PES1, PRIM2, MPI, BUD31, HDLBP, L3MBTL2, GRHPR, PIGC, PDE6C, KLK15, BIRC5, NUDCD2, LTAP1, POT1, VIL1, TIMM10, PELP1, PABPC3, FN3KRP, RBM48, CCDC22, GCC1, ZFAND2B,
BID, DRG2, SMIM13, SACK1D, HAUS7, FCRL3, ATP6V1F, HOMEZ, METTL26, DHX35, SLAIN2, GTF2F1, PGAP1, TIMM21, MAPK9, CAB39, COMMD9, WASHC5, GNB2, TSHZ1, AKIP1, ELOVL6, CCNB2, GON7, RFESD,
CHRNA5, PRKACA, RAB11B, ANKFY1, MCM5, CDT1, NUP88, ZNF367, TMPRSS13, EFCAB11, UBE2Q1, EIF3J, HIKESHI, ITGAE, LETM1, CHSY1, CUL1, NEUROG2, BMP2K, ZDHHC12, UBE2R2, CD163L1, SPRR1A, TRIM24, COX20,
RNASEH2B, SPATA33, RIDA, REXO4, ASPSCR1, CD99L2, SLC33A2, NGRN, PPP3CA, SPTY2D1, PAFAH1B1, CENPW, RAVER1, DENND4A, ZMAT2, CYB5R3, NABP2, PHB1, KDM4D, SAP30L, AZI2, LCN15, COMMD5, PAAF1, PDHA1,
TAGLN2, PCNX4, AMD1, TEX10, CYB5R5, FOXM1, GPATCH2L, UBAP2, CDKN3, ZFYVE19, COPS6, PSMC3IP, TAF9, VIPAS39, RIOX1, NDUFB6, ERGIC3, LRRC23, TAF15, MAP1LC3B, MRPL13, RANBP3, CIPC, GFM1, IDH2,
UCK2, SMCR8, PPP1CA, PAGR1, RUVBL1, VARS1, TAF12, TLR1, WIZ, TOR1AIP1, RNGTT, ZNF23, CEP128, MESP1, FAAP100, RIC8A, FLAD1, DR1, XYLB, SUPT4H1, ELOC, BRD3OS, EIF2B3, AVEN, URI1,
TOR3A, NDRG3, SLC25A5, DDX3X, HEMK2, CMC1, PHF19, NOP14, REEP4, SLC9A3-OT1, CENPBD1P, CDCA3, PF4V1, FCF1, PPP1R7, COPZ1, TRIM26, CTDNEP1, KIF4A, SENP8, PPP2R3C, DIPK1A, SLC25A19, LYPLAL1, ABT1,
CRIPT, ABCF2, FZR1, UBE2L3, NUP93, KCNAB2, LRRC59, PFAS, ZC3H14, NDUFB9, TRIP13, DTL, BCL2L13

Gene set: OVMANA
Human ovarian carcinoma cell line from clear cell adenocarcinoma. (BRENDA Tissue and Enzyme Source Ontology, BTO_0003500)
